regulation of cell adhesion involved in heart morphogenesis
Homo sapiens, Gene Ontology annotations

Any process that modulates the extent of cell adhesion contributing to the shaping of the heart.

Identifier: GO:0061344
Parent terms: is a regulation of cell adhesion
Regulates: regulates cell adhesion involved in heart morphogenesis
Aspect: biological process
Evidence codes: IEA electronic annotation

Genes annotated directly (3):
- NOTCH1 (notch receptor 1): involved in, IEA
- RAC1 (Rac family small GTPase 1): involved in, IEA
- RBPJ (recombination signal binding protein for immunoglobulin kappa J region): involved in, IEA
